# lactone

Organism: Homo sapiens
Source: Harmonizome dataset GeneRIF Biological Term Annotations
Set type: biological term
Association: gene-biological term associations from literature-supported statements describing functions of genes
Measurement: association by literature curation

Any cyclic carboxylic ester containing a 1-oxacycloalkan-2-one structure, or an analogue having unsaturation or heteroatoms replacing one or more carbon atoms of the ring. (Chemical Entities of Biological Interest Ontology, CHEBI_25000)

Genes (11):
AKT1, CFTR, PON1, UGT1A1, CYP2D6, ABCG2, MUC3A, CYP2C9, SLCO1B1, STAT3, ABCB1
